proximal/distal pattern formation
Homo sapiens, Harmonizome dataset GO Biological Process Annotations 2025

The regionalization process in which specific areas of cell differentiation are determined along a proximal/distal axis. The proximal/distal axis is defined by a line that runs from main body (proximal end) of an organism outward (distal end). (Gene Ontology, GO_0009954)

Link: http://amigo.geneontology.org/amigo/term/GO:0009954
Set type: biological process
Association: gene-biological process associations from curated gene annotations
Measurement: association by literature curation

Genes (8):
CYP26B1 DLL1 GLI2 HOXA9 HOXB9 HOXC9 HOXD9 SIX3
